Compound: PD231975
Species: Homo sapiens
Database: Probes & Drugs

Targets (17):
- CDK5R1 (cyclin dependent kinase 5 regulatory subunit 1): biochemical pActivity 4.79
- PKM (pyruvate kinase M1/2): biochemical pActivity 4.9
- RAB9A (RAB9A, member RAS oncogene family): biochemical pActivity 6.3
- TGR: biochemical pActivity 5.45
- SMN1 (survival of motor neuron 1, telomeric): biochemical pActivity 6.5
- PDLIM7 (PDZ and LIM domain 7): cellular pActivity 5.56
- FBXO3 (F-box protein 3): biochemical pActivity 4.8
- RCE1 (Ras converting CAAX endopeptidase 1): biochemical pActivity 5.15
- PAX8 (paired box 8): cellular pActivity 5.17
- PHKA2 (phosphorylase kinase regulatory subunit alpha 2): biochemical pActivity 4.75
- NPC1 (NPC intracellular cholesterol transporter 1): biochemical pActivity 6.25
- RORC (RAR related orphan receptor C): biochemical pActivity 5.6
- LMNA (lamin A/C): biochemical pActivity 4.45
- KDM4E (lysine demethylase 4E): biochemical pActivity 4.55
- ALDH1A1 (aldehyde dehydrogenase 1 family member A1): biochemical pActivity 4.4
- CDK5 (cyclin dependent kinase 5): biochemical pActivity 4.79
- MAPT (microtubule associated protein tau): biochemical pActivity 5.8
